Transcription factor: NKRF (NFKB repressing factor)
Species: Homo sapiens
Database: ChEA3 tissue library, fibroblast
Content: genes co-expressed with the factor in samples of this tissue

Co-expressed genes (300):
CDC25A, HS6ST2, NDC1, PRDM13, CDC7, NUP153, EXO1, NUP205, TOMM20, DHFR, FANCI, SMC1A, SERBP1, CDX2, AMOT, RPS4X, HEY1, BARHL2, RPS2, POLA1, DTL, DDX21, EN2, NCAPD3, E2F6P4,
RPRD1A, HSPD1, CD207, ALX1, CA2, NUCLEOLIN, NUP188, NUP62CL, DARS2, CSE1L, HNRNPU, AK2, KHDRBS1, HOXD13, DHX9, BCOR, IPO5, ESX1, HNRNPA1, DUSP9, GLO1, POU4F1, MCMBP, SRPK1, SUPT16H,
SMIM45, NKX2-4, NOLC1, PDX1, TAF4B, CKMT1B, PARP1, CA8, PAICS, HEATR1, FAM199X, ANP32A, JPT2, NUP133, MCM4, TMPO, RPL4, IRS4, NKX2-5, SMC2, LBX1, CKMT1A, SPINK2, SSRP1, PPP1CC,
XPO5, SRSF1, RHOXF1P3, RNF138, RRM1, HNRNPA3, XPO1, ABCE1, USP1, RP6-24A23.6, TICRR, MED14, UBA2, IPO7, LIN9, HAUS6, RADX, HNRNPA2B1, ZNF768, NUS1, CCT4, RPL39, TFAM, ERCC6L, HNRNPK,
RPL6, NEMP1, RFC5, WBP11, AHCTF1, RBM12, HASPIN, RFC3, MDC1, NPM1, NUP160, CAPRIN1, ODC1, SFXN1, NCAPG2, RFWD3, CKAP5, LBR, KLHL15, DEPDC1, FEN1, BEX2, URB2, RRP1B, SMARCC1,
TWNK, MCM10, DCAF12, NUP50, CDCA5, TOP2A, NUP155, CNOT1, PIP5K1A, ZNF664, CDK2, DCLRE1A, NSUN2, PLK4, SYNCRIP, PRKDC, ETF1, UTP20, HNRNPAB, PLS3, NUP107, RPL24, ZCCHC12, MZT1, FOXN4,
CSDE1, PPIF, USP24, CCDC117, ATL2, FUBP1, ZNF711, CBX1, GMPS, HMX1, CRKL, SHISA8, KIF4A, USP10, ANLN, CTPS1, EIF4G2, HMMR, ELP1, CDCA7, BLM, TOPBP1, FBL, HOXB9, TAF5L,
CLEC4F, U2SURP, GPR27, QSOX2, RBM11, ZBTB33, MYBL2, RP5-862P8.2, DEPDC1B, ORC1, TPX2, NHLH2, FIGNL1, CIP2A, ZNF24, G3BP2, NAA50, PROK2, CCDC47, RBBP8, HSP90AA1, SF3B3, HSPA9, DONSON, BUB1B,
HNRNPD, NUP210, KIF2A, FOXC1, GEMIN5, DDX18, STOX1, PPP2R2A, CCT5, MTHFD1, DIS3, GINS1, AGPS, ARHGAP19, CCT6A, ZBED4, SMC4, NRAS, VRK1, SLAIN1, RPA1, CCT2, RP11-364B14.3, MCM7, TASOR2,
NCAPG, LMNB1, RBBP7, MAP7D2, SPIN4, MCM6, HTATSF1, KIF11, KNTC1, HSPA8, CTCF, KIF15, PA2G4, DUSP15, RACGAP1, CENPI, CDCA2, HDAC2, IARS2, PLCZ1, EMX1, NONO, FANCA, CCT8, ECT2,
MCM2, NCAPH, DDX3X, CDC45, H1-0, RPSA, LAS1L, E2F3, AC021106.1, DEK, DADB-110M10.7, XXBAC-BPG32J3.19, HDAC1, ERI2, LRPPRC, RPL7A, TUBBP5, BUB1, SPDYC, PRPF8, SRSF2, SF3A1, STARD7, SRSF9, IPO8,
TSR1, ABCB10, XRCC5, ATP1A1, RAD51AP1, MCM3, TCP1, IPO11, HNRNPM, HSP90AB1, CS, NUCKS1, GSTM3P1, QSER1, HS2ST1, OXSR1, GPR156, API5, SLC25A24, POGK, NCBP1, SPAG5, CEP85, OCRL, RAC3
